separase-securin complex
Homo sapiens, Gene Ontology annotations

A protein complex that includes separase (a protease which cleaves cohesin as part of chromosome separation) and securin, a protease inhibitor. Chromosome separation is inhibited until securin is degraded by the Anaphase Promoting Complex (APC).

Identifier: GO:1990520
Synonyms: Cut1-2 complex
Parent terms: is a endopeptidase complex
Aspect: cellular component
Evidence codes: IPI physical interaction

Genes annotated directly (2):
- ESPL1 (extra spindle pole bodies like 1, separase): part of, IPI PMID:34290405
- PTTG1 (PTTG1 regulator of sister chromatid separation, securin): part of, IPI PMID:34290405
